Organism: Escherichia coli K-12
Source: Gene Ontology annotations
Aspect: molecular function
Evidence codes: IBA biological aspect of ancestor; IDA direct assay; IEA electronic annotation; NAS non-traceable author statement

Genes annotated directly (5):
- IF-2: enables, IDA PMID:4872321; IDA PMID:4876939; IDA PMID:4943554; IEA; 1 more
- IF2-beta': enables, IDA PMID:3894004
- infA: enables, IEA
- infC: enables, IDA PMID:4922687; IEA; IBA
- yciH: enables, IEA

Complexes and other annotated entities (1):
- Translation initiation factor complex: enables, NAS PMID:2695390

GO term: translation initiation factor activity
Functions in the initiation of ribosome-mediated translation of mRNA into a polypeptide.
Identifier: GO:0003743
Parent terms: is a translation factor activity
